Ehlers-Danlos syndrome spondylodysplastic type 3
Saccharomyces cerevisiae S288C, Alliance of Genome Resources disease annotations

An Ehlers-Danlos syndrome that has material basis in homozygous mutation in the zinc transporter gene SLC39A13 on chromosome 11p11 and that is characterized by short stature, hyperelastic skin and hypermobile joints, protuberant eyes with bluish sclerae, finely wrinkled palms, and characteristic radiologic features.

Identifier: DOID:0080739
Synonyms: EHLERS-DANLOS SYNDROME, SPONDYLOCHEIRODYSPLASTIC TYPE; SCD-EDS; SCDEDS; SLC39A13-RELATED CONDITION; spondylocheirodysplasia, Ehlers-Danlos syndrome-like
Parent terms: is a Ehlers-Danlos syndrome; is a osteochondrodysplasia
Evidence codes: IEA electronic annotation

Associated genes (1):
- YKE4 (Zn(2+) transporter YKE4): implicated via orthology, IEA based on SLC39A13 (Hsa)
